Spleen-naive Thymus-Derived Cd8-Positive, Alpha-Beta T Cell
Homo sapiens, Enrichr library Tabula Sapiens

Set type: marker genes of a cell type
Resource: https://tabula-sapiens-portal.ds.czbiohub.org/

Genes (100):
ACTG1, B2M, BTG1, CALM1, CCL4, CCL5, CXCR4, DDX5, EEF1A1, EIF1, FAU, FTH1, FTL, GNLY, H3-3B, HLA-A, HLA-B, HLA-C, HLA-E, IL7R, KLF2, MT-ATP6, MT-CO1, MT-CO2, MT-CO3,
MT-CYB, MT-ND1, MT-ND2, MT-ND3, MT-ND4, MT-ND5, MYL12A, NACA, PFN1, PTMA, PTPRC, RPL11, RPL12, RPL13A, RPL14, RPL15, RPL18, RPL18A, RPL19, RPL21, RPL23A, RPL26, RPL27A, RPL28, RPL29,
RPL3, RPL30, RPL32, RPL34, RPL35, RPL35A, RPL36, RPL37, RPL37A, RPL39, RPL41, RPL5, RPL6, RPL7A, RPL8, RPL9, RPLP1, RPLP2, RPS11, RPS13, RPS14, RPS15, RPS15A, RPS16, RPS18,
RPS19, RPS2, RPS21, RPS23, RPS24, RPS26, RPS27, RPS27A, RPS28, RPS29, RPS3, RPS3A, RPS4X, RPS6, RPS7, RPS8, RPSA, S100A4, SRGN, TMSB10, TMSB4X, TPT1, TSC22D3, TXNIP, ZFP36L2
